# OCTREOTIDE ACETATE

Organism: Homo sapiens
Source: DGIdb

Targets (15):
- ALK (ALK receptor tyrosine kinase): JAX-CKB
- CD2 (CD2 molecule): NCI
- IGFBP1 (insulin like growth factor binding protein 1): NCI
- KLK3 (kallikrein related peptidase 3): NCI
- LPAR2 (lysophosphatidic acid receptor 2): NCI
- MPO (myeloperoxidase): NCI
- NF2 (NF2, moesin-ezrin-radixin like (MERLIN) tumor suppressor): CGI
- PIK3CB (phosphatidylinositol-4,5-bisphosphate 3-kinase catalytic subunit beta): NCI
- PIK3CG (phosphatidylinositol-4,5-bisphosphate 3-kinase catalytic subunit gamma): NCI
- SSTR1 (somatostatin receptor 1): agonist; ChEMBL, NCI, TEND, TdgClinicalTrial
- SSTR2 (somatostatin receptor 2): agonist; ChEMBL, GuideToPharmacology, NCI, TTD, TdgClinicalTrial
- SSTR3 (somatostatin receptor 3): agonist; ChEMBL, GuideToPharmacology
- SSTR4 (somatostatin receptor 4): agonist; ChEMBL
- SSTR5 (somatostatin receptor 5): agonist; ChEMBL, GuideToPharmacology, TEND, TdgClinicalTrial
- TG (thyroglobulin): NCI
